# CIB1

Organism: Homo sapiens
Source: Harmonizome dataset Pathway Commons Protein-Protein Interactions
Set type: interacting protein
Association: protein-protein associations from low-throughput or high-throughput protein-protein interaction data
Measurement: association by data aggregation

calcium and integrin binding 1 (calmyrin). This gene encodes a member of the EF-hand domain-containing calcium-binding superfamily. The encoded protein interacts with many other proteins, including the platelet integrin alpha-IIb-beta-3, DNA-dependent protein kinase, presenilin-2, focal adhesion kinase, p21 activated kinase, and protein kinase D. The encoded protein may be involved in cell survival and proliferation, and is associated with several disease states including cancer and Alzheimer's disease. Alternative splicing results in multiple transcript variants. [provided by RefSeq, Apr 2013] (NCBI Entrez Gene Database, 10519)

Genes (493):
ABI1, ABR, ACAP2, ACSF2, ADRM1, AGK, ANAPC7, ANKFY1, ANXA6, ANXA9, AP1S1, AP2A1, AP2A2, AP2B1, AP2M1, AP3B1, AP3D1, AP3M1, AP3S1, APPL2, ARAF, ARAP3, ARCN1, ARF6, ARFGEF1,
ARFGEF2, ARFRP1, ARHGAP1, ARHGAP17, ARHGAP18, ARHGAP8, ARHGEF1, ARHGEF10L, ARHGEF2, ARHGEF26, ARL15, ARL2, ARL5A, ARL6IP1, ARL8B, ATG3, ATP6V0C, ATP6V1A, ATP6V1B2, ATP6V1C2, ATP6V1D, ATP6V1E1, ATP6V1H, ATR, AURKB,
BAIAP2, BCAP31, BIN1, BLOC1S1, BLOC1S2, BLOC1S4, BNIP1, CAB39, CALM1, CALR, CASK, CDC23, CDC42, CDC42BPB, CDC42BPG, CDC42SE2, CDIPT, CDK1, CDK11A, CDK4, CDK5, CHEK1, CHMP6, CHP1, CISD2,
CKAP5, CLASP2, CLCN7, CLN5, CLPB, CLTA, COG3, COG4, COG5, COPB1, COPB2, COPE, COPZ1, CPLX1, CSNK1D, CSNK2A2, CTSA, CUX1, DCTN2, DGKQ, DIAPH1, DNM1L, DOCK1, DOCK5, DOP1B,
DTNBP1, DUSP3, DYNC1I2, DYNC1LI1, DYNC1LI2, DYNLL1, DYNLRB1, ECSIT, EGFR, EHD1, EHD4, ELMO3, EPB41L2, EPB41L5, EPHB2, ERBB3, ERBIN, ERGIC1, ERGIC2, ERLIN2, EXOC1, EXOC2, EXOC3, EXOC4, EXOC5,
EXOC6, EXOC7, EXOC8, EXOSC10, EXPH5, FERMT1, FEZ1, FGD3, FGD4, FIG4, FLII, FNBP1L, GADD45GIP1, GALC, GAPVD1, GBA1, GBF1, GDI2, GM2A, GNA11, GNAQ, GOLGA7, GOLIM4, GOLPH3, GOLPH3L,
GOLT1B, GOPC, GOSR1, GOSR2, GPRC5A, GRTP1, GSK3B, GTPBP1, HAUS1, HAUS3, HAX1, HGS, HIP1, HIP1R, HLA-B, HOOK1, HOOK2, HTT, IFI6, ILK, IRF9, IST1, ITGA2, ITGA2B, ITGB3,
ITPK1, JAK1, KHDRBS1, KIF11, KIF5B, KLC1, KLC2, KLC4, KNTC1, LAMP1, LAMP2, LAMTOR3, LANCL1, LEMD3, LIN7C, LRBA, LSG1, LYN, MAD2L1, MAP1S, MAP2K2, MAP2K3, MAP2K4, MAP3K5, MAPK1,
MAPK13, MAPK14, MAPK3, MAPK8, MAPKAPK2, MAX, MCM2, MOB1B, MON2, MOSPD2, MTOR, MVB12A, MVP, MYC, MYO6, MYOF, NAAA, NAGLU, NAPA, NAPG, NBR1, NCAPG, NCSTN, NEDD1, NEK6,
NEK9, NEU1, NF1, NF2, NIBAN2, NKIRAS2, NRAS, NRF1, NRIP1, NSF, NUDC, OSBP, OSBPL11, OSBPL3, OSBPL8, OXSR1, PACSIN2, PAK1, PAX3, PCTP, PCYOX1, PDCD4, PDS5A, PDS5B, PDZD8,
PGAM5, PHLDA2, PHLDA3, PICK1, PIK3R1, PIK3R4, PITPNA, PITPNM1, PLA2G4A, PLEK2, PLEKHA1, PLEKHF2, PLIN3, PLK2, PLK3, PMF1, PPM1B, PPP1CA, PPP2R1B, PPP2R2A, PPT1, PRKAA1, PRKAB1, PRKAG1, PRKAR2A,
PRKDC, PSAP, PSEN1, PSEN2, PTK2, PTK2B, PTP4A1, PTPN1, PTPN6, PTPN9, RAB13, RAB18, RAB1A, RAB1B, RAB20, RAB21, RAB25, RAB2A, RAB35, RAB3GAP2, RAB43, RAB5A, RAB5B, RAB7A, RAB8A,
RAB9A, RABL2A, RAC1, RAC3, RALA, RALB, RANBP1, RANGAP1, RAP1A, RAP1GDS1, RAP2B, RB1, RBX1, REPS1, RHEB, RHOA, RHOF, RHOG, RHOT1, RHOT2, RIC8A, RIN1, RINT1, RMND1, ROCK1,
RPS6KA1, RPS6KA3, RPS6KA4, RPS6KA5, RRAS, RRAS2, RSU1, RUFY1, SACM1L, SCAMP1, SCAMP2, SCAMP3, SCAMP4, SCARB2, SCFD2, SCYL1, SDF4, SEC22B, SEC31A, SEC61A1, SEC61B, SEC61G, SEL1L, SELENBP1, SEPTIN10,
SEPTIN11, SEPTIN2, SEPTIN7, SEPTIN8, SEPTIN9, SFT2D2, SGK3, SH2D3A, SH3BP1, SH3GL2, SH3GLB1, SH3GLB2, SHD, SIGMAR1, SKP1, SLC30A9, SMAD2, SMAD4, SMC1A, SMC3, SMC4, SNAP23, SNAP29, SNAPIN, SNF8,
SNTB2, SNX1, SNX12, SNX13, SNX14, SNX15, SNX17, SNX2, SNX27, SNX3, SNX4, SNX5, SNX6, SNX7, SNX8, SNX9, SPC25, STAM, STARD7, STAT1, STAT3, STAT5A, STAT5B, STAT6, STEAP3,
STK38, STK39, STOML2, STX12, STX17, STX18, STX3, STX4, STX5, STX7, STXBP2, STXBP3, SYK, SYNJ2BP, TAGLN2, TAOK1, TAOK3, TAP1, TAP2, TBC1D1, TBC1D10B, TBC1D15, TBC1D17, TBC1D4, TBC1D9B,
TELO2, TERT, TGFBRAP1, TJP2, TLN1, TM9SF1, TMED1, TNFAIP8, TNK1, TRAPPC3, TRAPPC4, TRAPPC5, TRIM28, TSC1, TSG101, TTC19, TTI1, TUBGCP2, TXLNA, TXN, UBC, UBR5, UNC93B1, URGCP, USE1,
USO1, USP9X, VAC14, VAMP3, VAPA, VAPB, VASP, VPS11, VPS16, VPS18, VPS25, VPS26A, VPS28, VPS29, VPS33A, VPS33B, VPS35, VPS36, VPS37B, VPS39, VPS45, VPS51, VPS52, VRK1, VTA1,
WAS, WASH2P, WASHC4, WASHC5, WASL, WDFY1, WDFY3, WIPF1, WLS, XPO4, XPO7, XPOT, YIF1A, YKT6, ZDHHC17, ZFPL1, ZW10, ZWILCH

Link: http://www.ncbi.nlm.nih.gov/gene/10519
